Transcription factor: USF1 (upstream transcription factor 1)
Species: Homo sapiens
Database: ChEA3, GTEx co-expression library
Content: the 300 genes whose expression follows the factor's most closely across GTEx samples

Co-expressed genes (300):
RNF166 PARVG ARHGAP4 PSMB8-AS1 ARHGAP25 GRK2 ARHGAP45 TBC1D10C PLCB2 ARHGAP9 CYBA SIPA1 UNC13D LIMD2 VAV1 FMNL1 GMIP THEMIS2 IKZF1 ACAP1 JAK3 TRAF3IP3 PSTPIP1 INPP5D GPSM3
CYBC1 DENND1C CORO7 AOAH WAS PIK3R5 ITGB2-AS1 ATG16L2 IL10RA ARHGEF1 CYTH4 MFNG FGD3 TYK2 CD37 FES LST1 ARRB2 CD33 GMFG RASAL3 FERMT3 BIN2 CARD9 UNC93B1
RPS6KA1 ARHGAP30 SCML4 LILRB2 HLA-B TYROBP SNX20 HCLS1 CASP1 RGS19 NCF4 ITGAX CFP GRK6 RASGRP2 LINC00528 AKNA SAP25 MYO1F TCIRG1 SASH3 LCP2 CORO1A CD300LF GIMAP2
AIF1 TEPSIN TBXAS1 CCND3 APOBR LRRC25 CASP8 DOK3 CD1D LTB ARAP1 LILRA1 IL12RB1 STX10 PIK3CD HLA-F ANKRD13D LAPTM5 ALOX5 CARD16 PTPN6 ADAM8 IGFLR1 ITGAL DPEP2
PCED1B-AS1 RIN3 TAGAP OGFR SLC12A9 CD2 ZBP1 SIGLEC7 GRAP2 PRAM1 PATL2 TAFAZZIN ANXA2R CLEC7A ZDHHC18 HLA-C COTL1 TNFSF8 SPI1 HLA-A CD53 UBASH3A NCF1B DEF6 SIGLEC10
MXD3 PILRA JAML ISG20 KLHL6 PGS1 C1orf162 OSCAR NLRC5 STK10 RASGRP4 GPR65 HCK RNASET2 ARHGDIB PELATON LINC00861 ADGRE2 MAP4K2 CDC42SE1 ABTB1 SHKBP1 S100Z DOK2 CASP10
GAPT CNPY3 CMTM7 NLRC3 MEFV FGR APBB1IP ITGB2 SIGLEC14 ICAM3 HLA-E SIRPG LINC02422 TIPE2 MYD88 RHOG ST8SIA4 SELPLG IL2RG NCF2 LILRA6 GIMAP1 LILRA2 PSTPIP2 HBB
HCST CRTC2 RAB24 CD300C CLEC4A CCR5 ABI3 LYN C5AR2 CD300A CSF2RA PTPRCAP SYK SLC9A8 SIGLEC9 CTSS PTPN18 ZNF276 LPAR2 C16orf54 CEACAM3 NCF1C MICAL1 LSP1 PRR14
CD3G CD3D PTPRC SHISAL2A TMC8 PHF12 SOWAHD TAPBP TXK ZNF831 GIMAP4 LILRB3 PIK3CG NPL LINC00937 CARD8-AS1 CEACAM21 SMAP2 YPEL3 CD6 PSMB10 RNF149 NDOR1 S1PR4 SP110
ITGAM IGSF6 CYBB SP140L MLKL RAC2 RNASE6 RELT RIPOR2 MIIP SIRPB2 IL27RA SECTM1 RIPK3 SIRPB1 GPR171 CR1 NCF1 MPEG1 XKR8 FGD2 CCDC88B FLI1 TMC6 PPM1M
SLC15A3 ZNF467 LAIR1 MCTP2 TTC13 SLA RNASEK ARL11 EFHD2 NCR1 HCG27 SIGLEC5 BTN3A1 STK17B FKBP15 GPR132 C19orf38 DDX60L VASP NADK ARPC1B LY86 HSH2D IL17RA ARHGAP15
IFNAR2 FCER1G APOBEC3A EVI2B CACNA1C-AS2 KLRK1 NFE2 CCR1 FYB1 CCR2 ADGRG3 MSL3 FRAT2 MIR3667HG TLR9 FAM13A-AS1 UCP2 STXBP2 HBA2 TLR6 ADGRE5 PARP8 CARD8 MPP1 SH2D3C
